embryonic axis specification (GO:0000578)
Danio rerio, FishEnrichr library GO Biological Process GeneRIF

Set type: genes linked to the term through PubMed papers that mention both

Genes (19):
- smad9 (SMAD family member 9)
- kif5ba (kinesin family member 5B, a)
- pou5f3 (POU domain, class 5, transcription factor 3)
- eaf2 (ELL associated factor 2)
- axin2 (axin 2 (conductin, axil))
- eaf1 (ELL associated factor 1)
- tbxta (T-box transcription factor Ta)
- epas1b (endothelial PAS domain protein 1b)
- tbx16 (T-box transcription factor 16)
- smad5 (SMAD family member 5)
- leg1.1 (liver-enriched gene 1, tandem duplicate 1)
- nr3c1 (nuclear receptor subfamily 3, group C, member 1 (glucocorticoid receptor))
- ctnnb1 (catenin beta 1)
- buc (bucky ball)
- nanog (nanog homeobox)
- net1 (neuroepithelial cell transforming 1)
- axin1 (axin 1)
- 192346
- smad1 (SMAD family member 1)
